DMTF1 (Homo sapiens): relations recorded in curated interaction databases

DMTF1 interacts with ATF7IP (IntAct/HPRD) [PMID 15231748]; CCND1 (HPRD) [PMID 8887674]; CCND2 (HPRD) [PMID 8887674]; CCND3 (HPRD) [PMID 8887674]; DNMT3L (BioGRID) [PMID 24952347]; E2F1 (BIND) [PMID 12808131]; KPNA4 (IntAct/BioGRID) [PMID 35044719]; MAX (BIND) [PMID 12808131]; MTDH (BioGRID) [PMID 22199357]; MYC (BIND/IntAct) [PMID 12808131, 35044719]; SRA1 (BioGRID) [PMID 20398657]; TAF1 (BIND) [PMID 12808131]; TP53 (BioGRID) [PMID 22331460, 28406729]; TRIM25 (BioGRID) [PMID 29117863].